# cryptococcosis

Organism: Homo sapiens
Source: Harmonizome dataset DISEASES Text-mining Gene-Disease Association Evidence Scores
Set type: disease
Association: gene-disease associations from automated text-mining of biomedical literature
Measurement: association by text-mining

An opportunistic mycosis that results_in fungal infection and has_material_basis_in Cryptococcus neoformans or Cryptococcus gattii. (Human Disease Ontology, DOID_12053)

Genes (113):
AGAP3 CD4 CGB7 CGB5 CGB3 CGB8 ZNF2 IFNG PLB1 STK16 ALLC CARTPT CNGA1 EXOSC8 TNF MRC1 GPHA2 CCL2 KAT2A ITGAM ALG1 ARG1 CD86 TMOD4 SELL
NAT8 CCL3 IL4 CABIN1 BEND3 IL2 CXCL10 PBX2 ITSN1 SMUG1 TAMALIN AKR1D1 UGDH DENND2B LIN7A ART3 ART1 SLC6A1 CD40 MYD88 AMT ERAS FUCA1 ENTPD2 TLR2
CYP51A1 CDC42 TLR4 GPR148 CALM3 CALM2 CALM1 CCR2 SFTPD MPI GML DCPS SATB2 CCL13 NOS2 CD79A KCNK2 IL10 IL17A FCGR2A NADK FCGR3B TSG101 DDX19B CHIA
CPA6 STYK1 CD69 ACOT13 GPX2 IL1B S100A10 LONP1 CCL4 TCN1 GPR176 IRF6 ARHGDIA APH1A CD276 LCAT CACNA1B HOXA1 KLHL27 SEPTIN5 SERPINA2 CCR5 NHERF1 CR2 LYZ
PLAU SH3BP5 CA7 CP FCGR3A IGHV4-39 LOX CDR2 CSF2 CD40LG IL18 ITGAL MTDH
